inflammatory response to antigenic stimulus
Macaca mulatta, Gene Ontology annotations

An inflammatory response to an antigenic stimulus, which can be include any number of T cell or B cell epitopes.

Identifier: GO:0002437
Parent terms: is a inflammatory response; is a immune response
Child terms with annotated genes: acute inflammatory response to antigenic stimulus (7); chronic inflammatory response to antigenic stimulus (1)
Aspect: biological process
Evidence codes: IEA electronic annotation; ISS sequence or structural similarity

Genes annotated directly (1):
- HMGB2 (high mobility group box 2): involved in, IEA; ISS

Further genes annotated to more specific terms (8):
TNF FCGR3 ELANE FCGR2A FCER1A ORM1 CD6 FCGR1A
